hermaphrodite self sterile
Caenorhabditis elegans, WormBase phenotype annotations

Hermaphrodites fail to produce any viable progeny via self-fertilization. However, such hermaphrodites can successfully reproduce if mated to control males.

Identifier: WBPhenotype:0001360
Parent terms: is a hermaphrodite sterile

Genes whose perturbation gives this phenotype (43):
- sqv-7 (UDP-sugar transporter sqv-7): (allele) WB:WBVar00090590; (allele) WB:WBVar00090595
- fer-6: (allele) WBPaper00001075
- spe-13: (allele) WBPaper00001075
- C17D12.19: (allele) WBPaper00001075
- spe-9 (Sperm transmembrane protein 9): (allele) WBPaper00001075
- spe-8 (Spermatocyte protein spe-8): (allele) WBPaper00001075
- fer-1 (C2 domain-containing protein;Sperm vesicle fusion protein fer-1): (allele) WBPaper00001075
- spe-11 (Spermatocyte protein spe-11): (allele) WBPaper00001075
- sqv-2 (Beta-1,3-galactosyltransferase sqv-2): (allele) WB:WBVar00090576; (allele) WB:WBVar00090581
- spe-49 (Dendritic cell-specific transmembrane protein-like domain-containing protein): (allele) WBPaper00054272
- spe-4 (Presenilin spe-4): (allele) WBPaper00001075
- sqv-1 (UDP-glucuronate decarboxylase): (allele) WB:WBVar00090575
- nhr-23 (Nuclear hormone receptor family member nhr-23): (allele) WBPaper00060545
- spe-48 (UBA domain-containing protein): (allele) WBPaper00001075
- eri-1 (3'-5' exonuclease eri-1): (allele) WBPaper00035324
- sqv-5 (Chondroitin sulfate synthase sqv-5;Hexosyltransferase): (allele) WB:WBVar00090647
- cap-2 (F-actin-capping protein subunit beta): (allele) WBPaper00001883
- spe-15 (Myosin VI cargo binding domain-containing protein;Myosin motor domain-containing protein): (allele) WBPaper00001075
- mog-3 (Pre-mRNA-splicing factor CWC25 homolog): (allele) WBPaper00001883
- sqv-6 (Xylosyltransferase sqv-6;protein xylosyltransferase): (allele) WB:WBVar00090596
- fer-7: (allele) WBPaper00001075
- spe-10 (Palmitoyltransferase spe-10): (allele) WBPaper00001075
- eri-3 (Reverse transcriptase domain-containing protein): (allele) WBPaper00001075
- spe-45 (Ig-like domain-containing protein): (allele) WBPaper00048995
- cyn-4 (Peptidyl-prolyl cis-trans isomerase 4): (allele) WBPaper00001883
- mog-5 (putative pre-mRNA-splicing factor ATP-dependent RNA helicase mog-5): (allele) WBPaper00001883
- spe-42 (Dendritic cell-specific transmembrane protein-like domain-containing protein): (allele) WBPaper00026766; (allele) WBPaper00038162
- spe-5 (V-type proton ATPase subunit B 2): (allele) WBPaper00001075
- mog-4 (putative pre-mRNA-splicing factor ATP-dependent RNA helicase mog-4): (allele) WBPaper00001883
- sqv-8 (Galactosylgalactosylxylosylprotein 3-beta-glucuronosyltransferase sqv-8): (allele) WB:WBVar00089016
- F43G9.15 (ncRNA): (allele) WBPaper00001075
- fog-1 (RRM domain-containing protein): (allele) WBPaper00001075
- rrf-3 (RNA-directed RNA polymerase): (allele) WBPaper00035324
- spe-12 (uncharacterized protein): (allele) WBPaper00001075
- spe-43 (uncharacterized protein): (allele) WBPaper00053784
- sqv-3 (Xylosylprotein 4-beta-galactosyltransferase): (allele) WB:WBVar00090578
- mog-1 (putative pre-mRNA-splicing factor ATP-dependent RNA helicase mog-1): (allele) WBPaper00001883
- gld-1 (Female germline-specific tumor suppressor gld-1): (allele) WBPaper00002113
- spe-26 (Spermatocyte protein spe-26): (allele) WBPaper00002181
- sqv-4 (UDP-glucose 6-dehydrogenase): (allele) WB:WBVar00090591
- R10H10.3 (CUB domain-containing protein): (allele) WBPaper00002181
- fog-2 (F-box domain-containing protein): (allele) WBPaper00041364
- mog-2 (putative U2 small nuclear ribonucleoprotein A'): (allele) WBPaper00001883
